Transcription factor: LBD15 (AT2G40470)
Species: Arabidopsis thaliana
Database: AGRIS AtRegNet

Confirmed direct targets, activated, PMID 25265867 (1):
VND7
